Relations of Homo sapiens DHRS9 in curated interaction databases, through Pathway Commons

DHRS9 interacts with ADRM1 (HPRD) [PMID 16990800]; ATP2B2 (IntAct/BioGRID) [PMID 26186194, 28514442]; BDNF (IntAct) [PMID 32814053]; CCR1 (BioGRID) [PMID 33961781]; CHIC2 (IntAct/BioGRID) [PMID 26186194, 28514442, 33961781]; DCLRE1B (HPRD) [PMID 16990800]; ELOC (HPRD) [PMID 16990800]; EMB (IntAct/BioGRID) [PMID 26186194, 28514442, 33961781]; GALNT11 (IntAct/BioGRID) [PMID 26186194, 28514442, 33961781]; GAPDH (IntAct) [PMID 32814053]; GLMP (IntAct/BioGRID) [PMID 26186194, 28514442, 33961781]; HNRNPAB (IntAct/BioGRID) [PMID 30021884]; KCNQ1 (HPRD) [PMID 14743216]; MAVS (IntAct/BioGRID) [PMID 26186194, 28514442]; MFSD4B (IntAct/BioGRID) [PMID 26186194, 28514442, 33961781]; MICB (BioGRID) [PMID 33961781]; MSH6 (HPRD) [PMID 16990800]; NAP1L1 (HPRD) [PMID 16990800]; OR2A4 (BioGRID) [PMID 33961781]; PELO (HPRD) [PMID 16990800]; PINK1 (BioGRID) [PMID 33961781]; PPP2R2B (BioGRID) [PMID 33961781]; PSMA2 (HPRD) [PMID 16990800]; PSMA3 (HPRD) [PMID 16990800]; PSMA5 (HPRD) [PMID 16990800].
DHRS9 interacts with PSMA6 (HPRD) [PMID 16990800]; PSMA7 (HPRD) [PMID 16990800]; PSMB1 (HPRD) [PMID 16990800]; PSMB5 (HPRD) [PMID 14743216]; PSMB7 (HPRD) [PMID 16990800]; PSMC1 (HPRD) [PMID 14743216, 16990800]; PSMC2 (HPRD) [PMID 14743216, 16990800, 17911097]; PSMC3 (HPRD) [PMID 14743216, 16990800]; PSMC4 (HPRD) [PMID 16990800]; PSMC5 (HPRD) [PMID 16990800]; PSMC6 (HPRD) [PMID 16990800, 17911097]; PSMD11 (HPRD) [PMID 16990800]; PSMD12 (HPRD) [PMID 14743216, 16990800]; PSMD13 (HPRD) [PMID 14743216, 16990800]; PSMD2 (HPRD) [PMID 16990800]; PSMD4 (HPRD) [PMID 16990800, 17911097]; PSMD6 (HPRD) [PMID 14743216, 16990800]; PSMD7 (HPRD) [PMID 14743216]; RAD23A (HPRD) [PMID 16990800]; RAD23B (HPRD) [PMID 16990800]; RANBP2 (HPRD) [PMID 17911097]; RCL1 (HPRD) [PMID 16990800]; SERF2 (HPRD) [PMID 14743216, 16990800, 17911097]; SLAMF1 (BioGRID) [PMID 33961781]; SLC16A10 (IntAct/BioGRID) [PMID 28514442, 33961781].
DHRS9 interacts with SLC2A8 (IntAct/BioGRID) [PMID 26186194, 28514442, 33961781]; SSUH2 (BioGRID) [PMID 33961781]; STX8 (IntAct/BioGRID) [PMID 32296183]; TFDP3 (BioGRID) [PMID 33961781]; TRAF6 (HPRD) [PMID 14743216]; TTYH3 (IntAct/BioGRID) [PMID 26186194, 28514442, 33961781]; ZSCAN26 (BioGRID) [PMID 33961781].